Gene list: Cladribine
Species: Homo sapiens
Database: Harmonizome dataset CTD Gene-Chemical Interactions
Description: 2'-Deoxyadenosine in which the hydrogen at position 2 on the purine ring has been substituted by chlorine. It inhibits the synthesis and repair of DNA, particularly in lymphocytes and monocytes, and is used as an antimetabolite antineoplastic drug for the treatment of lymphoid malignancies including hairy-cell leukaemia and chronic lymphocytic leukaemia. (Chemical Entities of Biological Interest Ontology, CHEBI_567361)
Link: http://ctdbase.org/detail.go?type=chem&acc=D017338
Set type: chemical
Association: gene-chemical associations by manual literature curation
Measurement: association by literature curation

Genes (18):
PARP1, CASP7, STAT3, DAXX, CASP6, TNF, DIABLO, BCL2, XIAP, CASP8, BIRC3, NT5C1A, CASP9, CXCL8, PAWR, KMT2A, LMNB1, CASP3
